lens morphogenesis in camera-type eye
Xenopus tropicalis, Gene Ontology annotations

The process in which the anatomical structures of the lens are generated and organized. The lens is a transparent structure in the eye through which light is focused onto the retina. An example of this process is found in Mus musculus.

Identifier: GO:0002089
Synonyms: lens morphogenesis; lens morphogenesis in camera-style eye
Parent terms: is a anatomical structure morphogenesis; part of lens development in camera-type eye; part of camera-type eye morphogenesis
Child terms with annotated genes: lens fiber cell morphogenesis (1)
Aspect: biological process
Evidence codes: IBA biological aspect of ancestor; IMP mutant phenotype; ISS sequence or structural similarity

Genes annotated directly (2):
- shroom2 (shroom family member 2): acts upstream of or within, IMP PMID:16987870
- tdrd7 (tudor domain containing 7): acts upstream of or within, ISS | involved in, IBA

Further genes annotated to more specific terms (1):
- prox1 (prospero homeobox 1)
